Gene set: klc1
Organism: Homo sapiens
Source: Harmonizome dataset GeneRIF Biological Term Annotations
Set type: biological term
Association: gene-biological term associations from literature-supported statements describing functions of genes
Measurement: association by literature curation
kinesin light chain 1. Conventional kinesin is a tetrameric molecule composed of two heavy chains and two light chains, and transports various cargos along microtubules toward their plus ends. The heavy chains provide the motor activity, while the light chains bind to various cargos. This gene encodes a member of the kinesin light chain family. It associates with kinesin heavy chain through an N-terminal domain, and six tetratricopeptide repeat (TPR) motifs are thought to be involved in binding of cargos such as vesicles, mitochondria, and the Golgi complex. Thus, kinesin light chains function as adapter molecules and not motors per se. Although previously named "kinesin 2", this gene is not a member of the kinesin-2 / kinesin heavy chain subfamily of kinesin motor proteins. Extensive alternative splicing produces isoforms with different C-termini that are proposed to bind to different cargos; however, the full-length nature and/or biological validity of most of these variants have not been determined. [provided by RefSeq, Jul 2008] (NCBI Entrez Gene Database, 3831)

Genes (4):
APP, CLSTN1, KLC1, MAPT
